Organism: Homo sapiens
Source: GenCC gene-disease validity submissions

Genes (1):
- AP2M1 (adaptor related protein complex 2 subunit mu 1): moderate (autosomal dominant, Ambry Genetics); strong (autosomal dominant, Labcorp Genetics (formerly Invitae)) PMID:31104773; strong (autosomal dominant, G2P) PMID:31104773; moderate (autosomal dominant, Broad Center for Mendelian Genomics); 1 more

Disease: intellectual developmental disorder 60 with seizures
Identifier: MONDO:0032823
